Organism: Homo sapiens
Source: Harmonizome dataset GO Cellular Component Annotations 2015
Set type: cellular component

Genes (15):
SLC9A1, ATP1B2, PLN, FXYD1, ATP1A1, ATP1A4, FXYD2, ATP1B3, ATP12A, ATP1A3, ATP1B1, ATP1A2, ATP4B, ATP1B4, GM2A

Gene list: cation-transporting atpase complex
Protein complex that carries out the reaction: ATP + H2O + cation(out) = ADP + phosphate + cation(in). (Gene Ontology, GO_0090533)
Link: http://amigo.geneontology.org/amigo/term/GO:0090533
